GO term: regulation of plasma lipoprotein particle levels
Species: Sus scrofa
Database: Gene Ontology annotations
Description: Any process involved in the maintenance of internal levels of plasma lipoprotein particles within an organism.
Identifier: GO:0097006
Parent terms: is a regulation of biological process
Child terms with annotated genes: plasma lipoprotein particle remodeling (22); plasma lipoprotein particle assembly (12); plasma lipoprotein particle clearance (12)
Aspect: biological process
Evidence codes: IEA electronic annotation

Genes annotated directly (2):
- FBN1 (fibrillin 1): involved in, IEA
- APOE (apolipoprotein E): involved in, IEA

Further genes annotated to more specific terms (37):
- A0A8W4FFD2
- ABCA1 (ATP binding cassette subfamily A member 1)
- ABCA5 (ATP binding cassette subfamily A member 5)
- ABCA7 (ATP binding cassette subfamily A member 7)
- ACSL3 (acyl-CoA synthetase long chain family member 3)
- ADIPOQ (adiponectin, C1Q and collagen domain containing)
- APOA4 (apolipoprotein A4)
- APOA5 (apolipoprotein A5)
- APOB (apolipoprotein B)
- APOC2 (apolipoprotein C2)
- APOC3 (apolipoprotein C3)
- APOH (apolipoprotein H)
- APOM (apolipoprotein M)
- CIDEB (cell death inducing DFFA like effector b)
- DGAT1 (diacylglycerol O-acyltransferase 1)
- LCAT (lecithin-cholesterol acyltransferase)
- LDLRAP1 (low density lipoprotein receptor adaptor protein 1)
- LIPC (lipase C, hepatic type)
- LIPG (lipase G, endothelial type)
- LOC100511343 (platelet glycoprotein 4)
- LPCAT3 (lysophosphatidylcholine acyltransferase 3)
- LPL (lipoprotein lipase)
- MPO (myeloperoxidase)
- MSR1 (macrophage scavenger receptor 1)
- MTTP (microsomal triglyceride transfer protein)
- PLA2G10
- PLA2G2A (phospholipase A2 group IIA)
- PLA2G3 (phospholipase A2 group III)
- PLTP (phospholipid transfer protein)
- PNLIP (pancreatic lipase)
- PNLIPRP1 (pancreatic lipase related protein 1)
- PNLIPRP2 (pancreatic lipase related protein 2)
- PNLIPRP3 (pancreatic lipase related protein 3)
- SCARB1 (scavenger receptor class B member 1)
- SOAT1 (sterol O-acyltransferase 1)
- SOAT2 (sterol O-acyltransferase 2)
- VLDLR (very low density lipoprotein receptor)
